# GOBP_WHITE_FAT_CELL_DIFFERENTIATION

Organism: Homo sapiens
Source: MSigDB 2026.2.Hs, GO biological process

white fat cell differentiation

Members (14):
ADIG, ATF2, CTBP1, CTBP2, EHMT1, FFAR4, NPR2, PER2, PNPLA3, PPARG, PRDM16, SACK1A, SIRT1, TLE3

Exact source: GO:0050872
